# proline dipeptidase activity

Organism: Caenorhabditis elegans
Source: Gene Ontology annotations
Aspect: molecular function
Evidence codes: IEA electronic annotation

Catalysis of the reaction: H2O + a dipeptide with proline at the C-terminal = L-proline + a standard alpha amino acid.

Genes annotated directly (1):
- K12C11.1 (Peptidase M24 domain-containing protein;Xaa-Pro dipeptidase): enables, IEA

Identifier: GO:0102009
Parent terms: is a dipeptidase activity
